Multinucleated neurons-anhydramnios-renal dysplasia-cerebellar hypoplasia-hydranencephaly syndrome ORPHA:500135
Homo sapiens, Enrichr library Orphanet Augmented 2021

Set type: genes associated with a disease
Resource: http://www.orphadata.org/

Genes (101):
UBE2T, DTL, PBK, RAD51, RACGAP1, FOXM1, CIP2A, CLSPN, PIMREG, GTSE1, ASPM, KPNA2, KIF14, MND1, CDCA5, ZWINT, CDC25A, MCM10, CDK1, CEP55, HASPIN, BUB1, RRM2, KIF4A, UBE2C,
CENPU, GINS1, DEPDC1B, HMMR, KIF23, CDCA2, NCAPH, NUF2, PLK4, KIF18B, TK1, SKA3, ORC1, MAD2L1, MYBL2, NDC80, TROAP, DLGAP5, KIF2C, NCAPG, MKI67, ESPL1, CDKN3, E2F7, NEK2,
CCNB2, EXO1, KIFC1, AURKB, TTK, PTTG1, CHEK1, KIF20A, CDC6, CDCA8, CDC20, BUB1B, HJURP, KIF15, OIP5, NUSAP1, CKAP2L, CENPF, TOP2A, SHCBP1, TPX2, CCNA2, FANCI, AURKA, DEPDC1,
GINS2, DSCC1, DIAPH3, RAD54L, NCAPG2, BIRC5, TICRR, KIF11, RAD51AP1, MELK, KNL1, TYMS, ECT2, PLK1, CENPA, EME1, MTFR2, IQGAP3, TRIP13, CDC25C, PRC1, ARHGAP11A, CDC45, CENPE, KIF18A,
CCNB1
